abolished protein localization to late endosome
Schizosaccharomyces pombe, PomBase single-locus phenotype annotations

A cell phenotype observed in the vegetative growth phase of the life cycle in which the localization of a protein to late endosomes does not occur.

Identifier: FYPO:0007588
Synonyms: abolished protein localisation to late endosome; abolished protein localization to late endosome during vegetative growth; abolished protein localization to prevacuolar compartment; abolished protein localization to prevacuolar endosome; abolished protein localization to PVE; protein localization to late endosome abolished
Parent terms: is a abnormal protein localization to endosome

Genes whose perturbation gives this phenotype (3):
- apl4 (AP-1 complex subunit gamma): apl4delta (deletion, cell growth assay) PMID:19624755
- apm1 (AP-1 complex subunit mu): apm1delta (deletion, cell growth assay) PMID:19624755
- vas2 (AP-1 complex subunit sigma): vas2delta (deletion, cell growth assay) PMID:19624755
